GO term: isoprenoid biosynthetic process
Species: Xenopus tropicalis
Database: Gene Ontology annotations
Description: The chemical reactions and pathways resulting in the formation of an isoprenoid compound, isoprene (2-methylbuta-1,3-diene) or compounds containing or derived from linked isoprene (3-methyl-2-butenylene) residues.
Identifier: GO:0008299
Synonyms: isoprenoid anabolism; isoprenoid biosynthesis; isoprenoid formation; isoprenoid synthesis
Parent terms: is a isoprenoid metabolic process; is a lipid biosynthetic process
Child terms with annotated genes: isopentenyl diphosphate biosynthetic process (4); polyprenol biosynthetic process (1); terpenoid biosynthetic process (9)
Aspect: biological process
Evidence codes: IBA biological aspect of ancestor; IEA electronic annotation

Genes annotated directly: acts upstream of or within, IEA (7):
coq2, crppa, fdps, hmgcs1, idi1, mvd, mvk

Genes annotated directly: acts upstream of or within, IEA | involved in, IBA (4):
pdss2 pdss1 ggps1 hmgcr

Further genes annotated to more specific terms (10):
rpe65, rbp1, dpm2, dhdds, lss, aldh1a3, aldh1a1, dhrs9, pmvk, aldh1a2
